CdaR iModulon
Escherichia coli K-12 MG1655, iModulonDB, dataset precise815

Regulator: CdaR
Category: Carbon Metabolism
Overlap with the known regulon: precision 90%, recall 100%
Method: independent component analysis of an RNA expression compendium
Expression variance explained: 0.30%

Member genes:
- cdaR (b0162): DNA-binding transcriptional activator CdaR [Transcription]
- dmlA (b1800): D-malate/3-isopropylmalate dehydrogenase (decarboxylating) [Energy production and conversion]
- gudD (b2787): D-glucarate dehydratase [Cell wall/membrane/envelope biogenesis]
- gudX (b2788): glucarate dehydratase-related protein [Cell wall/membrane/envelope biogenesis]
- gudP (b2789): galactarate/glucarate/glycerate transporter GudP [Inorganic ion transport and metabolism]
- garK (b3124): glycerate 2-kinase 1 [Carbohydrate transport and metabolism]
- garR (b3125): tartronate semialdehyde reductase [Lipid transport and metabolism]
- garL (b3126): alpha-dehydro-beta-deoxy-D-glucarate aldolase [Carbohydrate transport and metabolism]
- garP (b3127): galactarate/glucarate/glycerate transporter GarP [Inorganic ion transport and metabolism]
- garD (b3128): galactarate dehydratase [Amino acid transport and metabolism]
